# Crypt cells

Organism: Homo sapiens
Source: PanglaoDB
Organ: GI tract
Germ layer: Endoderm

Canonical markers (16):
KCNQ1, MSI1, PROM1, SMOC2, TERT, LRIG1, HOPX, KCNE3, ASCL2, AXIN2, TNFRSF19, EPHB2, OLFM4, LGR5, BMI1, SLC12A2
